GO term: 3'-tRNA processing endoribonuclease activity
Species: Canis lupus familiaris
Database: Gene Ontology annotations
Description: Catalysis of the endonucleolytic cleavage of RNA, removing extra 3' nucleotides from tRNA precursor, generating 3' termini of tRNAs. A 3'-hydroxy group is left at the tRNA terminus and a 5'-phosphoryl group is left at the trailer molecule.
Identifier: GO:0042781
Synonyms: 3' tRNA processing endoribonuclease activity; 3' tRNase activity; tRNA 3' endonuclease activity
Parent terms: is a tRNA-specific ribonuclease activity; is a RNA endonuclease activity producing 5'-phosphomonoesters, hydrolytic mechanism
Aspect: molecular function
Evidence codes: IBA biological aspect of ancestor; IEA electronic annotation

Genes annotated directly (2):
- ELAC1 (elaC ribonuclease Z 1): enables, IEA; IBA
- ELAC2 (elaC ribonuclease Z 2): enables, IEA
